Genetta genetta: curated Gene Ontology annotations
Source: UniProt-GOA
Evidence codes: ISS sequence or structural similarity

mitochondrial inner membrane (cellular component, GO:0005743)
- MT-CYB (Cytochrome b): located in, ISS
